sulfate adenylyltransferase (ATP) activity
Drosophila melanogaster, Gene Ontology annotations

Catalysis of the reaction: sulfate + ATP + H+ = adenosine 5'-phosphosulfate + diphosphate.

Identifier: GO:0004781
Synonyms: ATP:sulfate adenylyltransferase activity; sulphate adenylyltransferase (ATP) activity
Parent terms: is a sulfate adenylyltransferase activity
Aspect: molecular function
Evidence codes: IEA electronic annotation; ISS sequence or structural similarity

Genes annotated directly (1):
- Papss (PAPS synthetase): enables, IEA; ISS
